hypersensitivity to mutagen
Caenorhabditis elegans, WormBase phenotype annotations

Animals are more susceptible than control animals to the effects of a nucleic acid damaging agent. This increased susceptibility is often measured by an increase in the rate of spontaneous mutations or an increased lethality.

Identifier: WBPhenotype:0001781
Parent terms: is a organism homeostasis metabolism variant

Genes whose perturbation gives this phenotype (10):
- akt-1 (Serine/threonine-protein kinase akt-1): (allele) WBPaper00029085
- akt-2 (Serine/threonine-protein kinase akt-2): (allele) WBPaper00029085
- apn-1 (Apurinic-apyrimidinic endonuclease): (RNAi) WBPaper00035564
- dog-1 (Helicase ATP-binding domain-containing protein): (allele) WBPaper00031945
- fan-1 (Fanconi-associated nuclease;Fanconi-associated nuclease 1 homolog): (allele) WBPaper00036759
- fcd-2 (FANCD2): (allele) WBPaper00031945
- hus-1 (Checkpoint protein): (allele) WBPaper00005597
- mks-6 (C2 domain-containing protein): (allele) WBPaper00031945
- slx-1 (Structure-specific endonuclease subunit SLX1 homolog): (allele) WBPaper00041482
- xpa-1 (XPA C-terminal domain-containing protein): (allele) WBPaper00031945; (allele) WB:WBVar00089073
